# hypomyelinating leukodystrophy 2

Organism: Danio rerio
Source: Alliance of Genome Resources disease annotations
Evidence codes: IEA electronic annotation

A hypomyelinating leukodystrophy characterized by autosomal recessive inheritance of nystagmus, impaired motor development, ataxia, choreoathetotic movements, dysarthria, and progressive spasticity that has material basis in homozygous or compound heterozygous mutation in the GJC2 gene on chromosome 1q42.

Associated genes (1):
- gjc2 (gap junction protein gamma 2): implicated via orthology, IEA based on GJC2 (Hsa), Gjc2 (Mmu)

Identifier: DOID:0060787
Synonyms: HLD2; Pelizaeus-Merzbacher-Like disease, 1; Pelizaeus-Merzbacher-like disease due to GJC2 mutation; PMLD1
Parent terms: is a autosomal recessive disease; is a hypomyelinating leukodystrophy
